# dorsal nucleus of the lateral lemniscus

Organism: Mus musculus (genes given as human orthologs)
Source: Harmonizome dataset Allen Brain Atlas Adult Mouse Brain Tissue Gene Expression Profiles
Set type: tissue
Association: gene-tissue associations by differential expression of gene across tissues
Measurement: gene expression by in situ hybridization

High expression (591):
IFTAP, OAS2, ZNF551, UTP11, NHEJ1, EMILIN1, C19orf38, APOH, TRPM8, IPMK, PHTF1, COL1A2, FKBP8, CLEC4M, HPSE, ADGRG6, PCGF3, PARP12, RAD54B, NEK3, PTH2R, RHOBTB1, TAMM41, NR6A1, C3AR1,
SCO1, NCBP3, EIF4A2, ANKRD44, PCDHGB3, CSF3R, LOC100129520, LRCOL1, XAF1, TSPO2, MMS22L, CFL1, TNFRSF13C, POF1B, KCNQ1, CHGB, GIGYF2, TUBGCP4, NAE1, COPG1, PTPN21, GJA5, UBE2C, TBL3, THOC1,
ZNF212, RHBDL2, DHX35, PNN, USP18, ZBTB44, KCNK15, GSTCD, UPK1A, MAGEA10, TSEN2, CRYGB, PCDHGB5, ARL9, ZNRF4, CERS2, FHIT, MGAT3, PXK, POU4F2, RGS9BP, MSH4, RPP25, NSMCE2, KIF22,
UBD, SOCS4, IL38, RAD21, NUDT2, MEX3C, IQCF5, EIF2B1, FBXW5, FAM181B, S100A1, ANKRD16, TAF3, LRIF1, UPK2, ERH, GPR68, FKBP10, TCF7L1, MAP3K14, METTL16, NEK2, EN2, COL18A1, RINT1,
ATP2B3, MYF6, TACR2, AP5B1, SUN3, ACTN2, ITFG1, MROH9, UBR7, LRRC19, KRT79, BTBD6, ANTXR2, C6orf120, HIGD1A, PRKD1, NSUN4, LTBP4, MED1, CWF19L2, S100A3, PFDN4, STC2, C5orf46, KPNA4,
ZMYM1, STRA13, PEG3, DRD5, MRC2, TSLIG2, CITED1, TOP1MT, SUN5, PALM3, NID1, KRT39, ARK2N, LRIG3, FOXR2, CIP2A, PRR16, INKA1, ANKRD53, CALCB, FRAT2, ATXN7, ZNF219, RUNDC3B, ZFHX4,
IRX1, HERC2, MUSTN1, CCSER2, DESI1, VSIG10L, IL18R1, TMEM174, LYZL1, TRIM60, ZNF646, MMP21, PHLDA1, HEPACAM, ZNF266, KLF11, PTHLH, PRDM11, HTRA4, ARMH1, GBGT1, SERPINB7, ZNF583, UGDH, KLHDC7A,
MCOLN3, LYG1, CECR2, SLC46A3, NKAIN1, RAB3GAP1, CCDC6, ENAM, RND3, NUFIP2, SCRG1, ATPSCKMT, SLC6A20, MRPL44, MCM5, TERF2IP, PALLD, SF3B4, NINL, MIPOL1, ERMARD, TEP1, PTPRC, GRK6, PAOX,
CATSPERG, ZFYVE26, LPO, PAX7, WASHC3, FTO, NHLRC3, DPYS, PHACTR3, PAQR5, PRKAG3, SEMA7A, HUS1, GGPS1, VEGFA, BOLL, IFNGR2, SUGT1, VSIG8, KIF27, SAMD4A, OR51D1, HACL2, CENPI, TRAM1L1,
EXPH5, UFM1, TOGARAM1, ZKSCAN1, BCL6B, MRGPRX1, AIP, SYCP1, CCDC120, MBD3L1, COMMD7, SULT6B1, MYL2, PLA2G4E, CADM3, SEPTIN14, LEMD2, STX18, HAAO, OR8I2, UBXN2A, RBM8A, RPS20, PDCD2L, PLXDC1,
ACSBG1, THRAP3, CD300A, CPXM2, RLIG1, CTR9, RRP1B, CRISPLD2, C15orf40, ITGB7, AK1, WDFY2, PKLR, EPB41L4A, TJP2, RSBN1, ZMAT1, TBXA2R, CFAP119, RNF14, CYTH4, LHPP, PSMD6, LSM2, CALML5,
TMEM82, SPATA46, ZNF569, ORAI3, SERPINB13, S100A6, STOX2, ZNF397, ADNP, TNKS, RPE65, PREPL, CATSPERD, TEX56P, CD37, SVEP1, TRNAU1AP, CHRDL1, GCGR, WNT3A, KITLG, GOPC, OR13D1, SLC25A26, TBPL2,
HEATR3, TMEM131L, MYL9, CA7, LRIG1, STK35, PHLDB1, EFNA2, AP5Z1, TSEN15, ZFP28, PDE11A, SLC38A11, RGS10, STON1, ZBTB12, SERPINF2, PTPRM, ARPC5L, ITPRIPL2, GJD3, BMX, SUPT4H1, PDXP, RP1,
PTH, FITM1, TXK, ELOVL1, GGH, RIPOR3, ZDHHC11, ASPN, BLNK, ROBO3, WIPI1, TRMT44, CCDC77, GRSF1, TTPA, ZFHX3, ABHD15, LRRC1, DIPK2A, TIMP4, CENATAC, ALDOC, CRYBB1, C11orf86, FGF21,
SPIDR, GPAA1, WNT5B, TAF4B, SRPRA, KLF15, COL4A5, SHROOM4, UGT2A3, C6orf118, CGRRF1, UBE2L6, TUFT1, S1PR4, NHLRC2, CR1L, LCN2, NFE2L3, SOD1, GAREM2, CNBD2, SLC45A4, C6orf47, DECR1, TMEM260,
SP6, BARX1, TNFRSF13B, NCAPH, PIGN, IL10RA, UFD1, LILRA5, ZNF454, FGFR2, KCNJ2, PEDS1, MYDGF, PLCB3, PAQR6, MRI1, UGT2B17, LGALS4, KRT27, AIRIM, DPY19L4, MRPL1, ITIH2, LHX1, LRRC75B,
LDLRAD3, TKFC, PAQR7, EEF1AKMT1, ASPG, MMP27, CPM, ELP4, DMAP1, SP110, ACOT2, KCNJ10, ERRFI1, OTOP3, VWF, LYPD5, TFAP2C, CIMAP2, ZFYVE21, TUBB3, LIPK, XCR1, H2AJ, CLMP, SOS1,
DYRK1A, PALM2AKAP2, MYBPC3, PLAG1, CKLF, TMEM267, SLX4IP, VTN, DTNB, ARFGEF1, KANSL3, FAM162B, GRID2, TEX13A, TMEM95, RARS2, PLAT, OPTC, NLRC3, PHF12, EMID1, FILIP1L, TMEM216, SALL2, WNK4,
SBF1, NEUROD1, BFSP1, NOX4, S1PR2, CSAD, EIF3E, NPNT, APPL2, CARD11, PCYT2, OR51A7, PTGIS, GNG13, CRYBG3, USP42, H2BC18, RALGDS, LBH, FER1L5, ODF2, GPR39, ME1, CST8, ATN1,
SIN3A, BANF1, ZMIZ1, MORN2, PCP2, LRP1, FGF7, CGNL1, NEUROD4, POM121L2, ABRAXAS1, HEATR5A, IKZF4, RBM48, RHOBTB3, SPATS2L, FIRRM, IRX3, FZD1, KCTD4, TMEM132C, LOC100507656, GPX4, ENTPD7, CASQ2,
LGI4, MCAT, GLP2R, WDR54, CARNS1, ZBTB46, CEP76, HBEGF, FAR2, SLC25A53, RPS6KA1, DOCK5, ICAM2, ASTN2, FAM221B, DUOX1, CAVIN3, RAB10, GRIK4, KCNK5, CEP295NL, MTA3, UPP1, PTPRE, INPP5A,
OR2AG1, KPTN, PAX5, CCPG1, POGK, ABO, PLCE1, KLK10, ARHGAP31, NEK4, APOBEC2, ARID4A, CFAP184, NIPAL1, MAP7, KCTD11, KIF3A, TRIM45, NUP42, CHD4, DRAXIN, SYNDIG1, RPS4Y1, STK24, LRP2BP,
TPST1, CD14, SLC66A2, TBX4, NANOS3, ADAMTS4, FHIP2A, PTPRR, ALLC, GFOD2, ATP2A3, SIRT2, RNASEH2B, FAM151B, ANGPTL3, ZCWPW2, TRMT10C, TREML1, ELL, MTSS1, ITIH4, MLPH, COL1A1, SLC4A4, DGKA,
TADA1, PKP3, B4GALT2, SPAM1, PAN2, PCDHGA12, PPP1R14A, HOXA5, ANKK1, METAP2, C5AR2, ARFGEF2, MFNG, USP36, SLC9A3, VGLL1

Low expression (480):
SLC10A1, CD46, SLC25A32, ITGA1, MIOS, CETN3, NR2C2AP, PCDH9, SALL3, TMEM121, TTLL10, F13A1, CRPPA, OR6N1, SPN, PPP1CA, SLC35B3, DDIT4L, SMIM23, COQ8B, LYPD3, FARS2, ARL6, LRRC57, PTGS2,
FAM53A, HSF2, VKORC1, ABCB4, PRKAB1, ADAMTS6, KIF18A, GRHL2, ASF1B, EXOC7, SYDE2, CCDC54, PHOX2A, H3C15, BCL3, CAPG, SEC16A, CFAP65, TBC1D32, SPAG6, NEK5, C22orf23, KPRP, BRIP1, THUMPD1,
P2RX2, RNF121, ILKAP, RAVER1, LSM1, AZIN1, B3GNT3, ASH1L, TBC1D10C, RC3H1, GUCY1B1, ZNF799, CUL5, TM7SF2, LILRB3, RABGAP1L, ZW10, TIPARP, MIER2, OR10V1, SLC75A1, LOC100130301, CCDC134, ZC3H12B, TAB2,
CENPN, TMEM209, SRD5A3, KLHL32, CTDP1, CD300LG, RPL30, UTP18, TRAK2, TOR4A, SLC26A2, TIGD4, NIN, DPEP2, OR10Q1, DPY19L1, PRAP1, WDR17, ZNF790, LEFTY2, GPRIN2, TMEM54, ZNF593, LRP2, LOXL3,
COL6A6, AARSD1, EOMES, COLEC10, SLC35D2, SMG8, GALNT16, CCNL1, EDEM1, ALG9, SAMD4B, C10orf71, SCN7A, GAS2L1, ADORA2A, ISY1-RAB43, NKAIN2, RLIM, DUSP4, TAF12, GUCY2D, CHMP6, TFAP2D, RSPH3, MCM4,
PPP1R2, SYT5, ARPC3, SIM1, ART5, TEAD4, CXCL2, CFAP251, CTXN2, RPAP3, ARID3A, MRPS23, DEPDC7, SPCS2, CTBP1, FABP3, FOXG1, DRC9, RAMP1, MEP1A, MARCO, MAP9, ADRA2B, FSIP1, GRK1,
IQCE, ACAP2, OR1S1, TMCO5A, PIWIL2, ANKRD28, PEAK1, GPR61, TMEM52, TMEM183A, SFT2D2, MED10, TRAPPC3L, BBOX1, L3HYPDH, C20orf173, GSX2, CYB561D2, CADM2, PTRH2, CXCL16, CCDC185, NAGK, HYCC1, ELMO3,
TRIM27, HEBP2, TMEM161B, SMCO1, SSPN, LIMD1, CFAP300, TEX46, DNAJB7, MACO1, PRDM5, SLPI, PUM1, BMP1, PLXNA2, GML, PDE8A, RRM2, WDR74, GATA5, PRPF40B, CAMK1D, EBPL, RAD54L, ALKBH8,
EYA4, NUAK1, CDCA4, PTPN1, BRME1, GP6, PMEPA1, SPATA13, C12orf60, TFAM, COPZ1, FOSL1, MYL12B, GLT6D1, SPATA31G1, COMMD3-BMI1, HS2ST1, MICU2, GTF3A, R3HDM4, DUSP14, DNAL1, PID1, SARDH, TGM5,
TLR9, AUNIP, PRPSAP1, TARS1, FLRT1, PITX3, ARL15, ONECUT2, KDM4D, TSHR, PLK3, PPP1R9A, PEBP4, LIG4, NR5A1, PLEKHM1, TTC12, RCOR2, EXOSC2, PLA2G4F, FAM229B, PAK6, TSSK4, MKRN1, ZC2HC1B,
TMEM237, FANCG, METTL14, PTBP2, TMPRSS7, RTL5, RINL, GFRA3, DBNL, MRPS31, SEPHS1, RNF186, FANCI, CFAP52, ETFDH, TRPM5, ZNF446, CYP17A1, CYP2U1, ZDHHC21, MRPL50, NAT1, SEBOX, NCOA2, FILIP1,
STX12, SLC23A3, RIPK3, SULT1C2, OR13G1, ASB14, OR9Q1, ZNF25, LSM3, FOXJ3, MIXL1, KRTCAP2, IL18BP, TMPRSS3, VIPR1, DPYD, CD5L, MOSPD2, CDCA7, CCDC117, TTC29, ZNF628, CCDC180, SMIM5, EEF1B2,
FCF1, GABPA, PLIN1, B3GALT1, VHL, MGAM, LEMD3, SPATA7, VPS4A, ZNF605, TXN2, ZNF770, MAEL, P2RY1, ATP6V1E1, IL12RB1, CRHR2, DUSP3, CELSR3, FGL1, ENTREP1, CCDC71L, SPATA24, HSD17B10, CFAP58,
RPS27A, CSNK1G3, KLRG1, USP7, TLCD2, IBSP, PRELID2, SURF6, BRCA2, METTL18, BEND3, PJA2, EMP3, CNMD, NODAL, LSM10, NALCN, LRRC8D, MYO5B, ARPC1A, EXOC3L1, ANKRD39, HAUS1, ALDH1A3, DNAJA4,
KIF11, OR4M1, SYNPO, PPP1R15B, FAM76A, KRCC1, SLCO1B3, CMPK1, POU4F1, TGM6, LMOD3, PRSS41, NAGLU, VPS29, PHF6, NDUFS3, CPNE8, IGSF1, PPIL1, ROS1, BYSL, ASIC5, RHBDD1, ABHD12B, MAGEB1,
CEP55, ABHD2, MYG1, PHRF1, AVL9, MIA, PGPEP1L, RAPGEF6, C20orf141, IP6K2, PPP1R13B, PNLIPRP1, CCNJ, CRYM, SAT2, IGSF6, GLTPD2, RPAP1, KIF21B, TPP2, MORN1, GARIN5A, SFXN2, RAB11FIP3, OR8D4,
ALOX12B, EVI2B, SOCS3, AP1G1, TARM1, NEK8, SNRPB2, WDR86, IFT22, BPIFB1, JPT1, VMA22, AHSG, EAF2, SYNC, EPS8L1, MCRS1, ANKS3, TNPO3, KRT32, RRAS2, GPR22, EFHD2, MTCH1, JMJD4,
C1GALT1, PTGR1, PLA2G4A, TYRP1, USP50, STK38, SLC38A7, RIN3, MALL, ME2, ATP6V1A, FZD9, WFDC5, RPA3, TVP23B, UPK3BL1, ACER3, NRM, CPA5, C16orf86, PSMD8, DNAH9, ACMSD, ACTL6A, TCTN2,
CCR10, MOSPD1, CNOT8, SNTG2, ZSCAN12, WWP2, SIPA1L3, ABCG2, ZFP36L2, RBBP9, ANGEL2, MPZL3, PKD2L2, MYO5C, NFATC1, NXN, LYPD4, TOR2A, PHF21B, PPIH, HGH1, PRRC2B, C6orf141, IFIT1, AP3B1,
CFAP299, TMEM248, TMIGD1, TNN, AGO1
